GO term: iron ion transmembrane transporter activity
Species: Xenopus laevis
Database: Gene Ontology annotations
Description: Enables the transfer of iron (Fe) ions from one side of a membrane to the other.
Identifier: GO:0005381
Synonyms: iron cation channel activity; iron channel activity; iron transporter activity; transmembrane iron ion permease activity; transmembrane iron permease activity
Parent terms: is a transition metal ion transmembrane transporter activity
Aspect: molecular function
Evidence codes: IEA electronic annotation

Genes annotated directly: enables, IEA (6):
- slc25a37.L (solute carrier family 25 (mitochondrial iron transporter), member 37 L homeolog)
- slc25a28.L (solute carrier family 25 member 28 L homeolog)
- slc25a28.S (solute carrier family 25 member 28 S homeolog)
- slc40a1.S (solute carrier family 40 (iron-regulated transporter), member 1 S homeolog)
- slc25a37.S (solute carrier family 25 (mitochondrial iron transporter), member 37 S homeolog)
- slc40a1.L (solute carrier family 40 (iron-regulated transporter), member 1 L homeolog)
